Organism: Homo sapiens
Source: Probes & Drugs

Targets (5):
- MAPT (microtubule associated protein tau): biochemical pActivity 4.5
- ALDH1A1 (aldehyde dehydrogenase 1 family member A1): biochemical pActivity 4.4
- FFP: biochemical pActivity 4.3
- KCNJ1 (potassium inwardly rectifying channel subfamily J member 1): biochemical pActivity 6.54; cellular pActivity 6.53
- LMNA (lamin A/C): biochemical pActivity 4.9

Compound: ML111
